Organism: Homo sapiens
Source: Gene Ontology annotations
Aspect: biological process
Evidence codes: IDA direct assay

Genes annotated directly (1):
- TMPRSS4 (transmembrane serine protease 4): acts upstream of or within, IDA PMID:29529050

GO term: negative regulation of growth rate
Any process that reduces the rate of growth of all or part of an organism.
Identifier: GO:0045967
Synonyms: down regulation of growth rate; down-regulation of growth rate; downregulation of growth rate
Parent terms: is a regulation of growth rate; is a negative regulation of growth
